Organism: Mus musculus (genes given as human orthologs)
Source: Harmonizome dataset MPO Gene-Phenotype Associations
Set type: phenotype
Association: gene-phenotype associations from phenotyping studies of knockout mice
Measurement: association by various assays depending on phenotype

Genes (8):
- WNK4 (WNK lysine deficient protein kinase 4)
- CLDN7 (claudin 7)
- TFCP2L1 (transcription factor CP2 like 1)
- KCNK5 (potassium two pore domain channel subfamily K member 5)
- CLDN4 (claudin 4)
- UMOD (uromodulin)
- SLC4A11 (solute carrier family 4 member 11)
- SLC5A2 (solute carrier family 5 member 2)

Set: increased urine chloride ion level
Link: http://www.informatics.jax.org/searches/Phat.cgi?id=MP:0011459
